microRNA set: lactate biosynthetic process
Species: Homo sapiens
Database: miEAA, miRPathDB GO Biological process mature

microRNAs (1):
- hsa-miR-92b-3p
